rRNA (cytosine-N4-)-methyltransferase activity (GO:0071424)
Homo sapiens, miEAA, GO Annotations indirect mature

microRNAs (23):
- hsa-miR-130b-5p
- hsa-miR-141-5p
- hsa-miR-216b-5p
- hsa-miR-29a-3p
- hsa-miR-29b-3p
- hsa-miR-29c-3p
- hsa-miR-323a-3p
- hsa-miR-4267
- hsa-miR-4659a-3p
- hsa-miR-4659b-3p
- hsa-miR-4735-5p
- hsa-miR-4753-3p
- hsa-miR-5001-3p
- hsa-miR-6516-3p
- hsa-miR-6728-3p
- hsa-miR-6778-3p
- hsa-miR-6791-3p
- hsa-miR-6809-3p
- hsa-miR-6829-3p
- hsa-miR-6836-3p
- hsa-miR-6875-3p
- hsa-miR-766-3p
- hsa-miR-942-5p
